Breast_Teschendorff06_52genes_Erpos
Homo sapiens, GeneSigDB

Additional Data File-3 - The optimal 52-gene molecular classi er in ER+ breast cancer Top ranked 52 prognostic genes in ER+ breast cancer as determined by a meta-analysis of three major breast cancer data sets. We give the sign of their global average Cox

Tissue: Breast
Study organism: Human
Platform: Agilent_Human1A
Source paper: PMID 17076897, TableS31

Genes (40):
ABCC5, ATAD2, BIRC5, BUB1B, CCNE2, CDCA8, CDKN3, CFDP1, DHCR7, E2F1, ELOC, ESPL1, EZH2, FUT9, KIF20A, KIF23, LMNB1, MACROH2A1, MAD2L1, MELK, MYBL2, PCLAF, PPARA, PRAME, PSMD7,
PTTG1, RACGAP1, RAD54L, SIN3B, SLCO1B1, SPAG5, SQLE, TFAP2B, TGFBR3, TIMELESS, UBE2C, WSB2, XPOT, ZMYND11, ZWINT
